Disease: Silver-Russell syndrome 3
Species: Homo sapiens
Database: GenCC gene-disease validity submissions
Identifier: MONDO:0014663

Genes (1):
- IGF2 (insulin like growth factor 2): definitive (autosomal dominant, ClinGen) PMID:2330056 PMID:26154720; definitive (autosomal dominant, Illumina) PMID:26154720 PMID:28489339; strong (autosomal dominant, Labcorp Genetics (formerly Invitae)) PMID:1997210 PMID:26154720; definitive (autosomal dominant, G2P) PMID:26154720; 1 more
